Transcription factor: ZNF782 (zinc finger protein 782)
Species: Homo sapiens
Database: ChEA3 tissue library, colon
Content: genes co-expressed with the factor in samples of this tissue

Co-expressed genes (300):
PHF3 ALMS1 SPICE1 BDP1 LRBA VPS13A USP34 ZNF407 ANKRD36C RALGAPA1 SMG1P5 RP11-162G10.1 ARID2 VWA8 PPP1R9A ZNF460 TAS2R19 BRWD1 MYO9A BPTF MAPK6P3 SYNE2 CEP290 DOCK1 LCORL
BIRC6 ATR SMG1P1 SMG1 RP11-631M6.3 ANKRD36 PCM1 INVS ANKRD36B PHIP CEP192 TTC21B DST AC026348.1 SMG1P3 ARAP2 BLTP1 CCDC66 KDM5A RP11-18B3.2 AHI1 SLK RAPGEF6 MGA TMEM161B
ASH1L DMXL2 BAZ2B TAS2R43 CPLANE1 ZBED6 VPS8 RIF1 INSYN2A CWF19L2 ERCC6L2 CEP295 ZNF644 TAS2R30 BRD10 TAS2R31 GPR22 LRRTM2 AC069063.2 LARP1B AC092881.1 DMXL1 TTN RP11-174F8.1 ATRX
RP11-767L7.1 AKAP9 RP11-1264N5.1 MLH3 ZNF587B ZNF292 BOD1L1 AP000769.1 TRIM33 UBN2 RAD50 ANKRD26 LRRC37A4P NUTM2G KMT2C NBAS NF1 ULK4 VPS13D REV1 SCLT1 CENPC SETX MON2 SCAF8
ZZZ3 SMC5 NKTR TMEM14EP REPS1 AC159540.14 PIGFP2 ZNF594 ATAD2B TAS2R18P AC003989.4 SNX13 TSGA10 RP11-274B21.1 CDC42BPA CHD1 AC005042.2 WDFY3 CCDC14 ZFC3H1 SENP6 PATJ CSPP1 ZNF780B CHD6
TUT4 TAS2R50 RP11-1023L17.1 CHD9 RP11-33B1.1 GOLGA4 RP11-5N19.3 BRAF NIPBL CPSF6 AP004290.1 MAGI1 RP11-75A9.3 RP11-420K10.1 MDN1 USP25 ZFYVE16 TBL1XR1 MKLN1 MYSM1 NCOR1 USP24 SLC25A14P1 ZNF721 SPG11
CEP350 PHF20L1 MSH3 RP11-320P11.1 MEGF11 ANKRD17 PCF11 DMTF1 PBRM1 CFAP44 RP11-673D15.8 USP45 CEP162 HERC1 RP3-354N19.3 RC3H1 TAS2R14 TAS2R64P PHF14 FAT1 TAS2R46 RP11-384B12.3 PRR4 MYCBP2 NBPF10
DICER1 THOC2 TAS2R20 PAXBP1 UBE3A SMCHD1 BTAF1 RBM41 RBM15 AC002543.2 CLDN20 SMG1P7 ZNF451 RFX3 RP11-296O14.2 ZNF236 JMJD1C ZDHHC21 DIAPH2 VPS13B ZNF207 DNAH14 SHPRH RPL17P17 HSPD1P11
UBR5 NECTIN3 C1GALT1P1 RP11-173G21.1 GAPDHP55 ZNF518A CHD2 RP11-1070B7.3 CTD-2566J3.2 HELZ SREK1 ZNF800 NPM1P26 BRWD3 CCSER1 TAS2R3 NBPF19 MIS18BP1 SLF2 CTD-2540L5.9 ZFP62 VPS26BP1 CNOT2 TATDN1P1 PTAR1
WRN NSD3 ZNF462 ANKHD1 ZBTB20 RP11-225N10.3 TTC3 AFG2A EPB41L5 EHBP1 GS1-165B14.2 VPS13C CHD7 POLHP1 FAM185A STAG3L4 HELLS NBPF9 RIC1 KCTD4 TAS2R63P RBM12B ZNF805 GPR135 TRPM7
AC011330.5 ARFGEF1 ZNF33A OR2D3 LRP6 OR7A19P TPR CCDC171 MED13 PARD3 ABT1P1 SETD2 ATP1B1P1 WDR7 EXOC4 CRYBG3 ZNF33B MTND4P32 UBR1 SCAF11 ADAM22 RP11-486G15.1 SRMP2 TVP23C RP11-506H20.2
CEP70 RAB3GAP2 ARHGAP5 MARK3P1 YTHDC2 SMG1P6 TYRO3P AC096921.2 ASB14 NEMF NBPF12 ZMYM2 ZNF776 MARCHF7 EEA1 LTN1 METTL21AP1 POLR3DP1 BRIP1 ATAD5 PRP4K RBM26 PAWR AC013410.1 CYP19A1
